# hepatic immune response

Organism: Rattus norvegicus
Source: Gene Ontology annotations
Aspect: biological process
Evidence codes: ISO sequence orthology

An immune response taking place in the liver.

Genes annotated directly (1):
- Il6 (interleukin 6): involved in, ISO

Identifier: GO:0002384
Parent terms: is a organ or tissue specific immune response
